wdr11
Homo sapiens, Harmonizome dataset GeneRIF Biological Term Annotations

WD repeat domain 11. This gene encodes a member of the WD repeat protein family. WD repeats are minimally conserved regions of approximately 40 amino acids typically bracketed by gly-his and trp-asp (GH-WD), which may facilitate formation of heterotrimeric or multiprotein complexes. Members of this family are involved in a variety of cellular processes, including cell cycle progression, signal transduction, apoptosis, and gene regulation. This gene is located in the chromosome 10q25-26 region, which is frequently deleted in gliomas and tumors of other tissues, and is disrupted by the t(10;19) translocation rearrangement in glioblastoma cells. The gene location suggests that it is a candidate gene for the tumor suppressor locus. [provided by RefSeq, Jul 2008] (NCBI Entrez Gene Database, 55717)

Set type: biological term
Association: gene-biological term associations from literature-supported statements describing functions of genes
Measurement: association by literature curation

Genes (3):
- FGFR1 (fibroblast growth factor receptor 1)
- WDR11 (WD repeat domain 11)
- ANOS1 (anosmin 1)
